Gene list: PBMC-L3-CD4+ Central Memory T 2
Species: Homo sapiens
Database: Enrichr library Azimuth 2023
Set type: marker genes of a cell type
Resource: https://azimuth.hubmapconsortium.org/

Genes (9):
- CD28 (CD28 molecule)
- TMSB4X (thymosin beta 4 X-linked)
- ITM2A (integral membrane protein 2A)
- TMSB10 (thymosin beta 10)
- MIR4435-2HG (MIR4435-2 host gene)
- CDCA7 (cell division cycle associated 7)
- MAF (MAF bZIP transcription factor)
- CD27 (CD27 molecule)
- TRAC (T cell receptor alpha constant)
